Organism: Drosophila melanogaster
Source: FlyEnrichr library GO Biological Process GeneRIF Predicted zscore
Set type: genes predicted for the term from their co-expression with genes already linked to it

Genes (96):
- emb (embargoed)
- spi (spitz)
- pnt (pointed)
- E2f1 (E2F transcription factor 1)
- Dark (Death-associated APAF1-related killer)
- cmet (CENP-meta)
- Akt (Akt kinase)
- Dp1 (Dodeca-satellite-binding protein 1)
- mld (molting defective)
- Spc105R (Spc105-related)
- C3G (C3G guanyl-nucleotide exchange factor)
- kuz (kuzbanian)
- Klp61F (Kinesin-like protein at 61F)
- Nsun2 (NOP2-Sun domain family, member 2)
- Rap1 (Rap1 GTPase)
- cnk (connector enhancer of ksr)
- Pngl (PNGase-like)
- hyd (hyperplastic discs)
- RtGEF (Rho-type guanine nucleotide exchange factor)
- garz (gartenzwerg)
- frtz (fritz)
- TER94 (Transitional endoplasmic reticulum 94)
- Vang (Van Gogh)
- Eb1 (Eb1)
- drk (downstream of receptor kinase)
- koi (klaroid)
- pav (pavarotti)
- raw (raw)
- msl-2 (male-specific lethal 2)
- cpb (capping protein beta)
- Rip11 (Rab11 interacting protein)
- Pi3K92E (Phosphatidylinositol 3-kinase 92E)
- kto (kohtalo)
- Swip-1 (Swiprosin-1)
- pnr (pannier)
- Hipk (Homeodomain interacting protein kinase)
- PPO3 (Prophenoloxidase 3)
- Map205 (Microtubule-associated protein 205)
- Pak3 (Pak3)
- Rab35 (Rab35)
- mei-41 (meiotic 41)
- scra (scraps)
- CycY (Cyclin Y)
- Sec6 (Secretory 6)
- scf (supercoiling factor)
- zfh1 (Zn finger homeodomain 1)
- Smurf (SMAD specific E3 ubiquitin protein ligase)
- Prosap (prosap)
- dos (daughter of sevenless)
- Apc (APC-like)
- yata (yata)
- aux (auxilin)
- SMC1 (Structural maintenance of chromosomes 1)
- Akap200 (A kinase anchor protein 200)
- Sara (Smad anchor for receptor activation)
- pigs (pickled eggs)
- RhoGAP18B (Rho GTPase activating protein at 18B)
- Tbce (Tubulin-binding cofactor E)
- AGO2 (Argonaute 2)
- Traf4 (TNF-receptor-associated factor 4)
- Arf1 (ADP ribosylation factor 1)
- Nup214 (Nucleoporin 214kD)
- yki (yorkie)
- kibra (kibra)
- Patj (patj)
- scny (scrawny)
- spg (sponge)
- fs(1)Yb (female sterile (1) Yb)
- ush (u-shaped)
- scaf (scarface)
- cindr (CIN85 and CD2AP related)
- ena (enabled)
- wfs1 (wolfram syndrome 1)
- Cul2 (Cullin 2)
- cos (costa)
- blanks (blanks)
- mop (myopic)
- step (steppke)
- CG3251 (uncharacterized protein)
- ncd (non-claret disjunctional)
- Moe (Moesin)
- egr (eiger)
- sti (sticky)
- Iswi (Imitation SWI)
- Strica (Ser/Thr-rich caspase)
- Src42A (Src oncogene at 42A)
- Bub1 (Bub1 kinase)
- chic (chickadee)
- Vps13 (Vacuolar protein sorting 13)
- Ge-1 (Ge-1)
- loco (locomotion defects)
- Df31 (Decondensation factor 31)
- Act42A (Actin 42A)
- mst (misato)
- BubR1 (Bub1-related kinase)
- robo1 (roundabout 1)

Gene set: heart formation (GO:0060914)
